microRNA set: FBXW8
Species: Homo sapiens
Database: miEAA, miRTarBase mature

microRNAs (88):
hsa-miR-6785-5p, hsa-miR-6893-5p, hsa-miR-6779-5p, hsa-miR-665, hsa-miR-6788-5p, hsa-miR-15a-3p, hsa-miR-7106-5p, hsa-miR-1273h-5p, hsa-miR-3690, hsa-miR-762, hsa-miR-1827, hsa-miR-1976, hsa-miR-6516-5p, hsa-miR-3913-5p, hsa-miR-604, hsa-miR-149-3p, hsa-miR-940, hsa-miR-4675, hsa-miR-4498, hsa-miR-5001-3p, hsa-miR-5001-5p, hsa-miR-3689a-3p, hsa-miR-6742-3p, hsa-miR-6890-3p, hsa-miR-939-3p,
hsa-miR-3689c, hsa-miR-2467-3p, hsa-miR-664b-3p, hsa-miR-6852-5p, hsa-miR-3621, hsa-miR-6842-3p, hsa-miR-4772-5p, hsa-miR-887-5p, hsa-miR-1304-3p, hsa-miR-4742-5p, hsa-miR-647, hsa-miR-4505, hsa-miR-6086, hsa-miR-4728-5p, hsa-miR-6499-3p, hsa-miR-6762-3p, hsa-miR-6781-3p, hsa-miR-30b-3p, hsa-miR-3689b-3p, hsa-miR-3122, hsa-miR-450a-1-3p, hsa-miR-6883-5p, hsa-miR-30c-1-3p, hsa-miR-4649-3p, hsa-miR-4656,
hsa-miR-6799-5p, hsa-miR-4478, hsa-miR-4254, hsa-miR-1587, hsa-miR-6884-5p, hsa-miR-3612, hsa-miR-5190, hsa-miR-6511a-5p, hsa-miR-1343-3p, hsa-miR-7160-5p, hsa-miR-30c-2-3p, hsa-miR-6780a-5p, hsa-miR-2682-3p, hsa-miR-4492, hsa-miR-383-5p, hsa-miR-6808-5p, hsa-miR-1910-3p, hsa-miR-4741, hsa-miR-4537, hsa-miR-6829-5p, hsa-miR-3929, hsa-miR-377-5p, hsa-miR-485-5p, hsa-miR-1304-5p, hsa-miR-6746-5p,
hsa-miR-650, hsa-miR-378g, hsa-miR-455-3p, hsa-miR-4650-5p, hsa-miR-6771-5p, hsa-miR-6513-5p, hsa-miR-6820-3p, hsa-miR-3620-5p, hsa-miR-1972, hsa-miR-4257, hsa-miR-3164, hsa-miR-6783-3p, hsa-miR-579-3p
